Organism: Candida parapsilosis CDC317
Source: Gene Ontology annotations
Aspect: cellular component
Evidence codes: IEA electronic annotation

Genes annotated directly: located in, IEA (4):
FKS1 FLC2 PTR2 STE3

GO term: plasma membrane of cell tip
The portion of the plasma membrane surrounding the cell tip.
Identifier: GO:0031520
Synonyms: 'plasma membrane, cell tip'
Parent terms: is a plasma membrane region; part of cell tip
